Organism: Mus musculus
Source: MSigDB 2026.2.Mm, Reactome pathways

Members (140):
Abce1, Adrm1, Ascc2, Ascc3, Cul2, Elob, Eloc, Fau, Gm6133, Gm6525, Hbs1l, Klhdc10, Ltn1, Nemf, Pelo, Psma1, Psma2, Psma3, Psma4, Psma5, Psma6, Psma7, Psmb1, Psmb2, Psmb3,
Psmb4, Psmb5, Psmb6, Psmb7, Psmc1, Psmc2, Psmc3, Psmc4, Psmc5, Psmc6, Psmd1, Psmd11, Psmd12, Psmd13, Psmd14, Psmd2, Psmd3, Psmd6, Psmd7, Psmd8, Rbx1, Rchy1, Rpl10, Rpl10-ps3, Rpl10l,
Rpl11, Rpl12, Rpl13, Rpl13a, Rpl14, Rpl15, Rpl18, Rpl18a, Rpl19, Rpl21, Rpl22, Rpl22l1, Rpl23, Rpl23a, Rpl24, Rpl26, Rpl27, Rpl27a, Rpl28, Rpl29, Rpl3, Rpl30, Rpl31, Rpl32, Rpl34,
Rpl35, Rpl35a, Rpl35rt, Rpl36-ps4, Rpl36a, Rpl36a-ps1, Rpl36al, Rpl37, Rpl37a, Rpl38, Rpl39, Rpl39l, Rpl3l, Rpl4, Rpl5, Rpl6, Rpl7, Rpl8, Rpl9, Rplp0, Rplp1, Rplp2, Rps10, Rps11, Rps12,
Rps13, Rps14, Rps15, Rps15a, Rps16, Rps17, Rps18, Rps19, Rps2, Rps20, Rps21, Rps23, Rps24, Rps25, Rps26, Rps27, Rps27a, Rps27l, Rps27rt, Rps28, Rps29, Rps3, Rps3a1, Rps4x, Rps5,
Rps6, Rps7, Rps8, Rps9, Rpsa, Tcf25, Trip4, Uba52, Uba52rt, Ubb, Ubc, Ube2d1, Ube2d2a, Ube2d3, Zfp598

Set: REACTOME_RIBOSOME_ASSOCIATED_QUALITY_CONTROL
Ribosome-associated quality control
Exact source: R-MMU-9948299
